rRNA pseudouridylation guide activity
Saccharomyces cerevisiae S288C, Gene Ontology annotations

Specifies the site of pseudouridylation in an rRNA molecule by base pairing with a short sequence around the target residue.

Identifier: GO:0030559
Parent terms: is a rRNA modification guide activity; is a RNA pseudouridylation guide activity
Aspect: molecular function
Evidence codes: IMP mutant phenotype; ISM sequence model; NAS non-traceable author statement

Genes annotated directly (28):
- SNR10 (ncRNA): enables, IMP PMID:9160748
- SNR11 (ncRNA): enables, IMP PMID:15923376
- SNR161 (ncRNA): enables, IMP PMID:15306656; IMP PMID:15923376
- SNR189 (ncRNA): enables, IMP PMID:15306656; IMP PMID:15923376
- SNR191 (ncRNA): enables, IMP PMID:12810910
- SNR3 (ncRNA): enables, IMP PMID:15306656; IMP PMID:15923376; IMP PMID:9160748
- SNR31 (ncRNA): enables, IMP PMID:9160748
- SNR32 (ncRNA): enables, IMP PMID:9160748
- SNR33 (ncRNA): enables, IMP PMID:9160748
- SNR34 (ncRNA): enables, IMP PMID:15923376; IMP PMID:9160748
- SNR35 (ncRNA): enables, ISM PMID:15306656
- SNR36 (ncRNA): enables, IMP PMID:9182768
- SNR37 (ncRNA): enables, IMP (part of ribosome biogenesis; occurs in nucleolus) PMID:35385737; IMP PMID:9160748
- SNR42 (ncRNA): enables, IMP PMID:9160748
- SNR43 (ncRNA): enables, IMP PMID:15923376; IMP PMID:18332121; ISM PMID:18332121
- SNR44 (ncRNA): enables, IMP PMID:15306656; IMP PMID:15923376
- SNR46 (ncRNA): enables, IMP PMID:9160748
- SNR49 (ncRNA): enables, IMP PMID:15306656; IMP PMID:15923376
- SNR5 (ncRNA): enables, IMP PMID:9182768
- SNR8 (ncRNA): enables, IMP PMID:9160748
- SNR80 (ncRNA): enables, IMP PMID:15306656; IMP PMID:15923376; ISM PMID:15306656
- SNR81 (ncRNA): enables, IMP PMID:15306656; ISM PMID:15306656
- SNR82 (ncRNA): enables, IMP PMID:15306656; IMP PMID:15923376; ISM PMID:12853629; ISM PMID:15306656
- SNR83 (ncRNA): enables, IMP PMID:15306656; IMP PMID:15923376; ISM PMID:15306656
- SNR84 (ncRNA): enables, IMP PMID:15306656; IMP PMID:15923376; ISM PMID:15306656
- SNR85 (ncRNA): enables, IMP PMID:15923376; ISM PMID:15306656
- SNR86 (ncRNA): enables, IMP PMID:15923376
- SNR9 (ncRNA): enables, NAS PMID:15306656
